Organism: Saccharomyces cerevisiae S288C
Source: Alliance of Genome Resources disease annotations
Evidence codes: IEA electronic annotation

Associated genes (2):
- DLD2 (D-lactate dehydrogenase): implicated via orthology, IEA based on D2HGDH (Hsa)
- DLD3 (D-lactate dehydrogenase): implicated via orthology, IEA based on D2HGDH (Hsa)

Disease: D-2-hydroxyglutaric aciduria 1
A D-2-hydroxyglutaric aciduria that has material basis in homozygous or compound heterozygous mutation in D2HGDH on 2q37.3.
Identifier: DOID:0111351
Synonyms: D2HGA1; D2HGDH-RELATED CONDITION
Parent terms: is a D-2-hydroxyglutaric aciduria; is a autosomal recessive disease
